Organism: Mus musculus
Source: MSigDB 2026.2.Mm, Mammalian Phenotype Ontology

Members (77):
- 4930579F01Rik (RIKEN cDNA 4930579F01 gene)
- Adora2a (adenosine A2a receptor)
- Arhgef11 (Rho guanine nucleotide exchange factor 11)
- Bdnf (brain derived neurotrophic factor)
- Bpifc (BPI fold containing family C)
- Brms1l (breast cancer metastasis-suppressor 1-like)
- Cacna1b (calcium channel, voltage-dependent, N type, alpha 1B subunit)
- Cacna2d3 (calcium channel, voltage-dependent, alpha2/delta subunit 3)
- Cacng8 (calcium channel, voltage-dependent, gamma subunit 8)
- Camk2a (calcium/calmodulin-dependent protein kinase II alpha)
- Chst1 (carbohydrate sulfotransferase 1)
- Ciz1 (CDKN1A interacting zinc finger protein 1)
- Clic5 (chloride intracellular channel 5)
- Clu (clusterin)
- Cnr1 (cannabinoid receptor 1)
- Comt (catechol-O-methyltransferase)
- Crtc1 (CREB regulated transcription coactivator 1)
- Dcaf12 (DDB1 and CUL4 associated factor 12)
- Dlgap2 (DLG associated protein 2)
- Esr1 (estrogen receptor 1 (alpha))
- Esr2 (estrogen receptor 2 (beta))
- Fev (FEV transcription factor, ETS family member)
- Fmr1 (fragile X messenger ribonucleoprotein 1)
- Fnbp1 (formin binding protein 1)
- Foxo1 (forkhead box O1)
- Frmd6 (FERM domain containing 6)
- Gcnt4 (glucosaminyl (N-acetyl) transferase 4, core 2 (beta-1,6-N-acetylglucosaminyltransferase))
- Gipr (gastric inhibitory polypeptide receptor)
- Gprasp2 (G protein-coupled receptor associated sorting protein 2)
- Grn (granulin)
- Hnmt (histamine N-methyltransferase)
- Htr1b (5-hydroxytryptamine (serotonin) receptor 1B)
- Htt (huntingtin)
- Igf2bp1 (insulin-like growth factor 2 mRNA binding protein 1)
- Il6 (interleukin 6)
- Ino80 (INO80 complex subunit)
- Insig1 (insulin induced gene 1)
- Ints3 (integrator complex subunit 3)
- Kdm5c (lysine demethylase 5C)
- Lcorl (ligand dependent nuclear receptor corepressor-like)
- Lgals3 (lectin, galactose binding, soluble 3)
- Lrrc7 (leucine rich repeat containing 7)
- Maoa (monoamine oxidase A)
- Nos1 (nitric oxide synthase 1, neuronal)
- Npy1r (neuropeptide Y receptor Y1)
- Npy4r (neuropeptide Y receptor Y4)
- Nr2e1 (nuclear receptor subfamily 2, group E, member 1)
- Nt5e (5' nucleotidase, ecto)
- Oxt (oxytocin)
- Oxtr (oxytocin receptor)
- Plau (plasminogen activator, urokinase)
- Pomc (pro-opiomelanocortin-alpha)
- Ptchd1 (patched domain containing 1)
- Ptger1 (prostaglandin E receptor 1 (subtype EP1))
- Rap1gap2 (RAP1 GTPase activating protein 2)
- Recql4 (RecQ protein-like 4)
- Rtl3 (retrotransposon Gag like 3)
- Rtl4 (retrotransposon Gag like 4)
- Secisbp2l (SECIS binding protein 2-like)
- Sesn1 (sestrin 1)
- Shank3 (SH3 and multiple ankyrin repeat domains 3)
- Slc36a2 (solute carrier family 36 (proton/amino acid symporter), member 2)
- Sox14 (SRY (sex determining region Y)-box 14)
- Syn1 (synapsin I)
- Syn2 (synapsin II)
- Thsd4 (thrombospondin, type I, domain containing 4)
- Tmc4 (transmembrane channel-like gene family 4)
- Tmie (transmembrane inner ear)
- Tomt (transmembrane O-methyltransferase)
- Tph2 (tryptophan hydroxylase 2)
- Trappc9 (trafficking protein particle complex 9)
- Tspyl1 (testis-specific protein, Y-encoded-like 1)
- Tspyl4 (TSPY-like 4)
- Vapb (vesicle-associated membrane protein, associated protein B and C)
- Zeb1 (zinc finger E-box binding homeobox 1)
- Zmym2 (zinc finger, MYM-type 2)
- Zswim6 (zinc finger SWIM-type containing 6)

Set: MP_INCREASED_AGGRESSION
when compared to controls, subjects exhibit greater than the normal level of domineering, assault posture and/or hostile physical action
Exact source: MP:0005655
